# PMC8858629-CTM2-12-e702-s005.xlsx-CSPC DN-Unnamed 0

Organism: Homo sapiens
Source: Enrichr library Rummagene signatures
Set type: gene sets mined from supplementary tables of open-access papers
Resource: https://rummagene.com/

Labelled down (204):
A2M, ACAN, ACSF2, ALKBH7, ATP5F1D, ATP5F1E, ATP5F1EP2, ATP5IF1, ATP5MC1, ATP5MC2, ATP5ME, ATP5MF, ATP5MG, ATP5MGL, ATP5PD, ATRAID, AZGP1, BGN, C1QTNF3, CALD1, CCN1, CD99, CDKN1C, CHAD, CLEC3A,
CLU, CNMD, CNPY2, COL11A1, COL11A2, COL2A1, COL9A2, COL9A3, COMMD6, COPS9, COX5B, COX6C, COX7A1, COX7C, COX8A, COXFA4, COXFA4L2, CPQ, CST3, CTH, CTSD, CYTL1, DDT, DDTL, DUSP14,
ECRG4, EDF1, EEF1D, EFEMP2, EID1, EIF3J, ELN, ELOB, EMP1, ENHO, ETS1, FAM204A, FBLN7, FBXO2, FIS1, FKBP2, FRZB, FXYD1, GPRC5C, GSTP1, GUK1, HAPLN1, HMGN3, IFI27, IFI27L1,
IFI27L2, IL17B, ISLR, ITM2A, ITM2C, KIAA0040, LDHA, LRP1, METRN, MGP, MIA, MRPS6, MT-ND4L, MT1X, MT2A, NAA38, NACA, NDUFA1, NDUFA11, NDUFA13, NDUFA3, NDUFB1, NDUFB11, NDUFB2, NDUFB7,
OST4, PARK7, PCOLCE2, PDCD6, PEBP1, PFDN5, PLAC9, PLD3, PLOD2, PNKD, POLR2L, PPDPF, PPIB, PPIC, PPP1R16A, PRDX2, PRDX4, PRELP, RABAC1, RACK1, RAMP1, RBP4, RCN2, RCN3, RNASEH2C,
RPL11, RPL12, RPL13, RPL18, RPL18A, RPL19, RPL22, RPL26, RPL26L1, RPL28, RPL29, RPL3, RPL30, RPL32, RPL34, RPL35A, RPL36, RPL39, RPL5, RPL6, RPL7A, RPLP1, RPS10, RPS12, RPS13,
RPS14, RPS15, RPS15A, RPS19, RPS23, RPS24, RPS25, RPS26, RPS26P11, RPS27, RPS28, RPS3, RPS3A, RPS5, RPS7, RPS8, S100A1, S100A13, S100B, SCRG1, SDHA, SERF2, SERPINA5, SH3BGRL3, SLC29A1,
SNORC, SOD3, SOX8, SPARC, SPINT2, SRPX2, SSR2, SSR3, SSR4, TALDO1, TMA7, TMA7B, TMEM14B, TMEM14C, TMEM14DP, TMEM14EP, TMEM230, TMEM258, TSPAN6, TSPO, TUBB2A, UQCC5, UQCRB, UQCRH, UQCRHL,
UQCRQ, VIT, VKORC1, WWP2

Study: PMC8858629
